GO term: plasma lipoprotein particle clearance
Species: Bos taurus
Database: Gene Ontology annotations
Description: The process in which a lipoprotein particle is removed from the blood via receptor-mediated endocytosis and its constituent parts degraded.
Identifier: GO:0034381
Synonyms: lipoprotein particle clearance
Parent terms: is a multicellular organismal process; part of regulation of plasma lipoprotein particle levels
Child terms with annotated genes: low-density lipoprotein particle clearance (8); high-density lipoprotein particle clearance (5); very-low-density lipoprotein particle clearance (3); triglyceride-rich lipoprotein particle clearance (2)
Aspect: biological process
Evidence codes: IBA biological aspect of ancestor; IEA electronic annotation

Genes annotated directly (2):
- LDLR (low density lipoprotein receptor): involved in, IEA
- SCARB1 (scavenger receptor class B member 1): involved in, IBA

Further genes annotated to more specific terms (11):
- APOC2 (apolipoprotein C2)
- APOA2 (apolipoprotein A2)
- CD36 (CD36 molecule (CD36 blood group))
- VLDLR (very low density lipoprotein receptor)
- DGAT2 (diacylglycerol O-acyltransferase 2)
- APOA5 (apolipoprotein A5)
- EHD1 (EH domain containing 1)
- APOE (apolipoprotein E)
- LOC518526 (CD36 molecule (thrombospondin receptor))
- APOB (apolipoprotein B)
- ADIPOQ (adiponectin, C1Q and collagen domain containing)
